Organism: Homo sapiens
Source: KEA3, NetworKIN library
Content: substrates predicted by NetworKIN

Predicted substrates (13):
MAPK14, MAPK12, EEF2, MAPKAPK2, ATF4, HSPB1, MAP2K3, EEF2K, MAPK13, ASXL1, RCSD1, MAP2K6, TCF3

Kinase: MAPKAPK3 (MAPK activated protein kinase 3)
